Organism: Homo sapiens
Source: singleCellBase
Tissue: Ovary

Markers, PMID 31320652 (3):
- CCN2 (cellular communication network factor 2)
- CD34 (CD34 molecule)
- PECAM1 (platelet and endothelial cell adhesion molecule 1)

Cell type: Lymph and blood vascular system, Ovary
Papers: Single-cell reconstruction of follicular remodeling in the Human adult ovary
